Organism: Homo sapiens
Source: Harmonizome dataset Pathway Commons Protein-Protein Interactions
Set type: interacting protein
Association: protein-protein associations from low-throughput or high-throughput protein-protein interaction data
Measurement: association by data aggregation

Genes (66):
- ACTN1 (actinin alpha 1)
- LTBR (lymphotoxin beta receptor)
- PLSCR1 (phospholipid scramblase 1)
- CALCOCO2 (calcium binding and coiled-coil domain 2)
- TGFBR1 (transforming growth factor beta receptor 1)
- TNFRSF9 (TNF receptor superfamily member 9)
- ARNT2 (aryl hydrocarbon receptor nuclear translocator 2)
- ZNF512B (zinc finger protein 512B)
- RIPK2 (receptor interacting serine/threonine kinase 2)
- BCKDK (branched chain keto acid dehydrogenase kinase)
- CD40 (CD40 molecule)
- CENPE (centromere protein E)
- BYSL (bystin like)
- USP7 (ubiquitin specific peptidase 7)
- TICAM1 (TIR domain containing adaptor molecule 1)
- NOD1 (nucleotide binding oligomerization domain containing 1)
- BMI1 (BMI1 proto-oncogene, polycomb ring finger)
- TBC1D8 (TBC1 domain family member 8)
- ME3 (malic enzyme 3)
- TRAF6 (TNF receptor associated factor 6)
- NCF1 (neutrophil cytosolic factor 1)
- MAP3K4 (mitogen-activated protein kinase kinase kinase 4)
- RNF114 (ring finger protein 114)
- SMURF1 (SMAD specific E3 ubiquitin protein ligase 1)
- CHUK (component of inhibitor of nuclear factor kappa B kinase complex)
- NPAS2 (neuronal PAS domain protein 2)
- PRMT5 (protein arginine methyltransferase 5)
- FTH1 (ferritin heavy chain 1)
- GP1BB (glycoprotein Ib platelet subunit beta)
- SUZ12 (SUZ12 polycomb repressive complex 2 subunit)
- TRAF2 (TNF receptor associated factor 2)
- PDE4DIP (phosphodiesterase 4D interacting protein)
- SIGLEC7 (sialic acid binding Ig like lectin 7)
- BEX3 (brain expressed X-linked 3)
- MAGED1 (MAGE family member D1)
- UBE2I (ubiquitin conjugating enzyme E2 I)
- DTX3 (deltex E3 ubiquitin ligase 3)
- SORBS2 (sorbin and SH3 domain containing 2)
- WWP2 (WW domain containing E3 ubiquitin protein ligase 2)
- SMURF2 (SMAD specific E3 ubiquitin protein ligase 2)
- FAM90A1 (family with sequence similarity 90 member A1)
- USP15 (ubiquitin specific peptidase 15)
- NOD2 (nucleotide binding oligomerization domain containing 2)
- UBE2O (ubiquitin conjugating enzyme E2 O)
- NGFR (nerve growth factor receptor)
- ATOSB (atos homolog B)
- TRIM37 (tripartite motif containing 37)
- MAP3K7 (mitogen-activated protein kinase kinase kinase 7)
- TGFB1I1 (transforming growth factor beta 1 induced transcript 1)
- TGFBR2 (transforming growth factor beta receptor 2)
- IRAK1 (interleukin 1 receptor associated kinase 1)
- CBL (Cbl proto-oncogene)
- RPS6KB1 (ribosomal protein S6 kinase B1)
- PTK2B (protein tyrosine kinase 2 beta)
- CCHCR1 (coiled-coil alpha-helical rod protein 1)
- GPRASP1 (G protein-coupled receptor associated sorting protein 1)
- PSMC3 (proteasome 26S subunit, ATPase 3)
- MYH9 (myosin heavy chain 9)
- CBLC (Cbl proto-oncogene C)
- GP6 (glycoprotein VI platelet)
- UBC (ubiquitin C)
- KIF11 (kinesin family member 11)
- KDM1A (lysine demethylase 1A)
- TARBP2 (TARBP2 subunit of RISC loading complex)
- NCF2 (neutrophil cytosolic factor 2)
- TNFRSF4 (TNF receptor superfamily member 4)

Set: TRAF4
TNF receptor-associated factor 4. This gene encodes a member of the TNF receptor associated factor (TRAF) family. TRAF proteins are associated with, and mediate signal transduction from members of the TNF receptor superfamily. The encoded protein has been shown to interact with neurotrophin receptor, p75 (NTR/NTSR1), and negatively regulate NTR induced cell death and NF-kappa B activation. This protein has been found to bind to p47phox, a cytosolic regulatory factor included in a multi-protein complex known as NAD(P)H oxidase. This protein thus, is thought to be involved in the oxidative activation of MAPK8/JNK. Alternatively spliced transcript variants have been observed but the full-length nature of only one has been determined. [provided by RefSeq, Jul 2008] (NCBI Entrez Gene Database, 9618)
Link: http://www.ncbi.nlm.nih.gov/gene/9618
